Organism: Mus musculus
Source: Enrichr library MGI Mammalian Phenotype 2017
Set type: genes associated with a phenotype

Genes (20):
- Cd3e (CD3 antigen, epsilon polypeptide)
- Cd4 (CD4 antigen)
- Cd8a (CD8 subunit alpha)
- Cd8b1 (CD8 subunit beta 1)
- E2f1 (E2F transcription factor 1)
- Gata3 (GATA binding protein 3)
- Lcp2 (lymphocyte cytosolic protein 2)
- Mcl1 (myeloid cell leukemia sequence 1)
- Id3 (inhibitor of DNA binding 3)
- Ptcra (pre T cell antigen receptor alpha)
- Ptpn22 (protein tyrosine phosphatase, non-receptor type 22 (lymphoid))
- Ptprc (protein tyrosine phosphatase receptor type C)
- Rag1 (recombination activating 1)
- Rag2 (recombination activating gene 2)
- Rasgrp1 (RAS guanyl releasing protein 1)
- Runx3 (runt related transcription factor 3)
- Sla (src-like adaptor)
- Was (Wiskott-Aldrich syndrome)
- Zap70 (zeta-chain (TCR) associated protein kinase)
- Zbtb7b (zinc finger and BTB domain containing 7B)

Gene list: MP:0002408 abnormal double-positive T cell morphology
